Organism: Mus musculus
Source: Enrichr library miRTarBase 2017
Set type: experimentally supported targets of a microRNA
Resource: http://mirtarbase.mbc.nctu.edu.tw/

Genes (41):
- Mrgpre (MAS-related GPR, member E)
- B4galnt2 (beta-1,4-N-acetyl-galactosaminyl transferase 2)
- ZNF317
- Dhx33 (DEAH-box helicase 33)
- Eogt (EGF domain specific O-linked N-acetylglucosamine transferase)
- Clvs1 (clavesin 1)
- Dnase1l3 (deoxyribonuclease 1-like 3)
- Sh2d2a (SH2 domain containing 2A)
- Ngfr (nerve growth factor receptor (TNFR superfamily, member 16))
- Cbln3 (cerebellin 3 precursor protein)
- Sco1 (SCO1 cytochrome c oxidase assembly protein)
- Neu3 (neuraminidase 3)
- Wars2 (tryptophanyl tRNA synthetase 2 (mitochondrial))
- Rrn3 (RRN3 RNA polymerase I transcription factor homolog (yeast))
- Spib (Spi-B transcription factor (Spi-1/PU.1 related))
- Cd2ap (CD2-associated protein)
- Galntl6 (UDP-N-acetyl-alpha-D-galactosamine:polypeptide N-acetylgalactosaminyltransferase-like 6)
- Rmi2 (RecQ mediated genome instability 2)
- Fnip2 (folliculin interacting protein 2)
- Zfp329 (zinc finger protein 329)
- Rbm14 (RNA binding motif protein 14)
- Ankrd28 (ankyrin repeat domain 28)
- Bach2 (BTB and CNC homology, basic leucine zipper transcription factor 2)
- Usp2 (ubiquitin specific peptidase 2)
- Cybrd1 (cytochrome b reductase 1)
- SAA2-SAA4
- Rfk (riboflavin kinase)
- Fubp1 (far upstream element (FUSE) binding protein 1)
- Dnlz (DNL-type zinc finger)
- Rheb (Ras homolog enriched in brain)
- Gmeb1 (glucocorticoid modulatory element binding protein 1)
- Ly6e (lymphocyte antigen 6 family member E)
- Wipf2 (WAS/WASL interacting protein family, member 2)
- Vsnl1 (visinin-like 1)
- Elovl7 (ELOVL fatty acid elongase 7)
- Mxi1 (MAX interactor 1, dimerization protein)
- Ttll1 (tubulin tyrosine ligase-like 1)
- Cercam (cerebral endothelial cell adhesion molecule)
- Siglece (sialic acid binding Ig-like lectin E)
- Reps2 (RALBP1 associated Eps domain containing protein 2)
- Smad9 (SMAD family member 9)

Set: mmu-miR-3102-5p
